# miR-483-3p.2

Organism: Homo sapiens
Source: TargetScan Human 7.2
Method: predicted from conserved seed matches in 3' UTRs; 8mer sites are usually the strongest, then 7mer-m8 and 7mer-A1

Predicted targets whose best site is 7mer-a1 (25):
- ERBB4 (erb-b2 receptor tyrosine kinase 4)
- TPD52 (tumor protein D52)
- ENTPD1 (ectonucleoside triphosphate diphosphohydrolase 1)
- MRS2 (magnesium transporter MRS2)
- DCAF12 (DDB1 and CUL4 associated factor 12)
- UQCC1 (ubiquinol-cytochrome c reductase complex assembly factor 1)
- FOSL2 (FOS like 2, AP-1 transcription factor subunit)
- BMP8A (bone morphogenetic protein 8a)
- TMEM250 (transmembrane protein 250)
- ZNF286B (zinc finger protein 286B (pseudogene))
- AIFM1 (apoptosis inducing factor mitochondria associated 1)
- NPLOC4 (NPL4 homolog, ubiquitin recognition factor)
- HHIP (hedgehog interacting protein)
- NEURL1B (neuralized E3 ubiquitin protein ligase 1B)
- AHSA2P (activator of HSP90 ATPase homolog 2, pseudogene)
- KPNA4 (karyopherin subunit alpha 4)
- RAN (RAN, member RAS oncogene family)
- FRS2 (fibroblast growth factor receptor substrate 2)
- PELI3 (pellino E3 ubiquitin protein ligase family member 3)
- HNRNPA0 (heterogeneous nuclear ribonucleoprotein A0)
- BMP8B (bone morphogenetic protein 8b)
- CEP85 (centrosomal protein 85)
- HIPK2 (homeodomain interacting protein kinase 2)
- B4GALT5 (beta-1,4-galactosyltransferase 5)
- PDGFB (platelet derived growth factor subunit B)

Predicted targets whose best site is 7mer-m8 (68):
- MFN1 (mitofusin 1)
- ATP2C1 (ATPase secretory pathway Ca2+ transporting 1)
- KSR1 (kinase suppressor of ras 1)
- GDNF (glial cell derived neurotrophic factor)
- VPS4A (vacuolar protein sorting 4 homolog A)
- ABHD14B (abhydrolase domain containing 14B)
- RNF4 (ring finger protein 4)
- LCMT2 (leucine carboxyl methyltransferase 2)
- ZBTB4 (zinc finger and BTB domain containing 4)
- MYO1C (myosin IC)
- SRSF1 (serine and arginine rich splicing factor 1)
- TMEM178B (transmembrane protein 178B)
- G6PC3 (glucose-6-phosphatase catalytic subunit 3)
- GABBR1 (gamma-aminobutyric acid type B receptor subunit 1)
- HIC2 (HIC ZBTB transcriptional repressor 2)
- PEX19 (peroxisomal biogenesis factor 19)
- RIOK3 (RIO kinase 3)
- ZNF446 (zinc finger protein 446)
- FAT2 (FAT atypical cadherin 2)
- BAZ2B (bromodomain adjacent to zinc finger domain 2B)
- MXD4 (MAX dimerization protein 4)
- GLP2R (glucagon like peptide 2 receptor)
- SURF4 (surfeit 4)
- ZDHHC5 (zDHHC palmitoyltransferase 5)
- CALCOCO1 (calcium binding and coiled-coil domain 1)
- NR6A1 (nuclear receptor subfamily 6 group A member 1)
- AMN (amnion associated transmembrane protein)
- NUDT13 (nudix hydrolase 13)
- CLSTN2 (calsyntenin 2)
- XPO1 (exportin 1)
- SLC6A8 (solute carrier family 6 member 8)
- PLEKHM3 (pleckstrin homology domain containing M3)
- ZNF226 (zinc finger protein 226)
- RALGPS2 (Ral GEF with PH domain and SH3 binding motif 2)
- BAHD1 (bromo adjacent homology domain containing 1)
- PALM2AKAP2 (PALM2 and AKAP2 fusion)
- MLLT6 (MLLT6, PHD finger containing)
- SATB1 (SATB homeobox 1)
- SON (SON DNA and RNA binding protein)
- UBN2 (ubinuclein 2)
- AKAP2
- ANKFY1 (ankyrin repeat and FYVE domain containing 1)
- CDH4 (cadherin 4)
- STK40 (serine/threonine kinase 40)
- NRG2 (neuregulin 2)
- FMNL3 (formin like 3)
- SHISAL1 (shisa like 1)
- NUDT18 (nudix hydrolase 18)
- CAMK2N2 (calcium/calmodulin dependent protein kinase II inhibitor 2)
- MDM4 (MDM4 regulator of p53)
- IP6K1 (inositol hexakisphosphate kinase 1)
- STON2 (stonin 2)
- HYCC2 (hyccin PI4KA lipid kinase complex subunit 2)
- HIVEP2 (HIVEP zinc finger 2)
- FAM117B (family with sequence similarity 117 member B)
- LEPROTL1 (leptin receptor overlapping transcript like 1)
- NDOR1 (NADPH dependent diflavin oxidoreductase 1)
- EXOC7 (exocyst complex component 7)
- KPNB1 (karyopherin subunit beta 1)
- NKIRAS2 (NFKB inhibitor interacting Ras like 2)
- AHR (aryl hydrocarbon receptor)
- TTC13 (tetratricopeptide repeat domain 13)
- KLF7 (KLF transcription factor 7)
- CNOT7 (CCR4-NOT transcription complex subunit 7)
- COLQ (collagen like tail subunit of asymmetric acetylcholinesterase)
- SPRYD4 (SPRY domain containing 4)
- RNF24 (ring finger protein 24)
- SHC3 (SHC adaptor protein 3)

Predicted targets whose best site is 8mer (80):
H3-3B, GAN, ANKRD13A, NMUR1, CNOT6L, MED1, FADS6, KIF21B, TSPOAP1, WDR44, ACER3, CAMK2G, TIMELESS, ACBD5, NEK9, IGF1, MYH9, PSMB9, DDX6, SMARCD1, AFF1, ZBTB7B, MFAP3L, USP46, TSPYL4,
U2AF2, ADGRL2, ATP8A2, P2RY2, IPO7, GUCY1B1, HELLS, WDR82, SOX3, EPHA10, HOMER1, NFATC2IP, OGT, TEAD2, ZNF292, MAP3K9, TET3, PIWIL1, GANAB, DCTN3, ZNFX1, MAP2K6, PHF20L1, PRUNE2, ASH2L,
VEZF1, BAG1, CREBL2, ZBTB26, PDP2, DCT, CCNT1, STOX2, INO80, RAB5B, GINM1, SH2D5, TINF2, MITF, PAQR3, ZBTB38, NAALADL2, RPE, FTCD, DIXDC1, RCHY1, LUC7L, MAPKAPK2, ZZEF1, RAB10,
ZNF740, PGAM1, USP24, TNPO2, CANX
